microRNA set: cardiac vascular smooth muscle cell development (GO:0060948)
Species: Mus musculus
Database: miEAA, GO Annotations indirect mature

microRNAs (32):
mmu-let-7b-5p, mmu-miR-106a-5p, mmu-miR-126a-3p, mmu-miR-139-5p, mmu-miR-146a-3p, mmu-miR-146a-5p, mmu-miR-146b-5p, mmu-miR-150-5p, mmu-miR-15a-5p, mmu-miR-16-5p, mmu-miR-17-3p, mmu-miR-17-5p, mmu-miR-20a-5p, mmu-miR-20b-5p, mmu-miR-297a-5p, mmu-miR-29b-3p, mmu-miR-329-3p, mmu-miR-340-5p, mmu-miR-34a-3p, mmu-miR-34a-5p, mmu-miR-34c-5p, mmu-miR-362-3p, mmu-miR-362-5p, mmu-miR-380-3p, mmu-miR-381-3p,
mmu-miR-425-5p, mmu-miR-466f-3p, mmu-miR-466i-3p, mmu-miR-499-5p, mmu-miR-539-3p, mmu-miR-9-5p, mmu-miR-93-5p
